Organism: Mus musculus
Source: miEAA, miRWalk GO mature

microRNAs (5):
mmu-let-7b-5p mmu-miR-19b-3p mmu-miR-30e-5p mmu-miR-340-5p mmu-miR-34b-5p

microRNA set: GO0016070 rna metabolic process
